Disease: Leishmaniasis, Visceral
Species: Homo sapiens
Database: Comparative Toxicogenomics Database
Identifier: MESH:D007898

Marker or mechanism genes (11):
- HMOX1 (heme oxygenase 1): PMID 22461696
- CRP (C-reactive protein): PMID 10467834
- HLA-DQA1 (major histocompatibility complex, class II, DQ alpha 1): PMID 23291585
- IL6 (interleukin 6): PMID 17404324, 22461696, 7554475
- CSF2 (colony stimulating factor 2): PMID 17404324
- IL10 (interleukin 10): PMID 15716043, 17404324, 22461696
- IL1B (interleukin 1 beta): PMID 17404324
- TNF (tumor necrosis factor): PMID 1901333, 22461696
- HLA-DRB1 (major histocompatibility complex, class II, DR beta 1): PMID 23291585
- CXCL8 (C-X-C motif chemokine ligand 8): PMID 22461696
- SLC11A1 (solute carrier family 11 member 1): PMID 16597321

Therapeutic target genes (2):
- IFNG (interferon gamma): PMID 1901333, 7854095
- IL10RA (interleukin 10 receptor subunit alpha): PMID 15716043
